Hemoglobin Barts
Homo sapiens, Human Phenotype Ontology gene annotations

Normal adult hemoglobin is composed of two chains each of alpha and beta globin. Hb Barts (Hemoglobin Barts) is a tetramer with four gamma globin chains, and is essentially pathognomonic for one or another form of alpha thalassemia. Hb Barts has an extremely high affinity for oxygen, resulting in almost no oxygen delivery to the tissues.

Identifier: HP:0005507
Synonyms: Haemoglobin Barts; Hb Barts
Parent terms: is a Abnormal hemoglobin

Genes with this phenotype in their diseases (1):
- KLF1 (KLF transcription factor 1): congenital dyserythropoietic anemia type IVb (OMIM:620969, 4/4)
